Organism: Homo sapiens
Source: GenCC gene-disease validity submissions

Genes (1):
- NAA10 (N-alpha-acetyltransferase 10, NatA catalytic subunit): definitive (x-linked, ClinGen) PMID:21700266 PMID:24431331; definitive (x-linked, Broad Center for Mendelian Genomics); strong (x-linked, PanelApp Australia) PMID:21700266 PMID:30842225

Disease: NAA10-related syndrome
Identifier: MONDO:0100124
